# developmental and epileptic encephalopathy 30

Organism: Homo sapiens
Source: Alliance of Genome Resources disease annotations
Evidence codes: IAGP association of genotype and phenotype

A developmental and epileptic encephalopathy characterized by onset in the first few months of life of refractory seizures andseverely impaired or absent developmental progress that has material basis in heterozygous mutation in the SIK1 gene on chromosome 21q22.

Associated genes (1):
- SIK1 (salt inducible kinase 1): implicated, IAGP

Identifier: DOID:0080465
Synonyms: DEE30; early infantile epileptic encephalopathy 30; EIEE30
Parent terms: is a early infantile epileptic encephalopathy; is a autosomal dominant disease; is a developmental and epileptic encephalopathy
